# transmembrane receptor protein tyrosine kinase inhibitor activity (GO:0030293)

Organism: Homo sapiens
Source: miEAA, GO Annotations indirect mature

microRNAs (2):
- hsa-miR-335-5p
- hsa-let-7a-5p
